# TNIK (TRAF2 and NCK interacting kinase)

Organism: Homo sapiens
Source: KEA3, mentha library
Content: binding partners from mentha

Interacting proteins (123):
- ACAT1 (acetyl-CoA acetyltransferase 1)
- ACAT2 (acetyl-CoA acetyltransferase 2)
- ACP1 (acid phosphatase 1)
- ACTG1 (actin gamma 1)
- ACTR2 (actin related protein 2)
- AGTPBP1 (ATP/GTP binding carboxypeptidase 1)
- AKAP9 (A-kinase anchoring protein 9)
- ANK2 (ankyrin 2)
- ANXA2 (annexin A2)
- BCAP31 (B cell receptor associated protein 31)
- BUB3 (BUB3 mitotic checkpoint protein)
- CACYBP (calcyclin binding protein)
- CALM3 (calmodulin 3)
- CBR1 (carbonyl reductase 1)
- CEP63 (centrosomal protein 63)
- CLU (clusterin)
- CMPK1 (cytidine/uridine monophosphate kinase 1)
- CNKSR2 (connector enhancer of kinase suppressor of Ras 2)
- CNPY2 (canopy FGF signaling regulator 2)
- COPB2 (coat protein complex I subunit beta 2)
- CTNNB1 (catenin beta 1)
- CYCS (cytochrome c, somatic)
- DHCR7 (7-dehydrocholesterol reductase)
- DISC1 (DISC1 scaffold protein)
- DPYSL2 (dihydropyrimidinase like 2)
- DPYSL3 (dihydropyrimidinase like 3)
- DST (dystonin)
- DSTN (destrin, actin depolymerizing factor)
- DYNC1H1 (dynein cytoplasmic 1 heavy chain 1)
- ECHS1 (enoyl-CoA hydratase, short chain 1)
- EGFR (epidermal growth factor receptor)
- EIF3H (eukaryotic translation initiation factor 3 subunit H)
- EIF3M (eukaryotic translation initiation factor 3 subunit M)
- EMC1 (ER membrane protein complex subunit 1)
- EZR (ezrin)
- FKBP3 (FKBP prolyl isomerase 3)
- FSCN1 (fascin actin-bundling protein 1)
- GLRX3 (glutaredoxin 3)
- GOLGA4 (golgin A4)
- GOT1 (glutamic-oxaloacetic transaminase 1)
- GOT2 (glutamic-oxaloacetic transaminase 2)
- GSE1 (Gse1 coiled-coil protein)
- HARS1 (histidyl-tRNA synthetase 1)
- HNRNPA3 (heterogeneous nuclear ribonucleoprotein A3)
- IL20RA (interleukin 20 receptor subunit alpha)
- IMPDH2 (inosine monophosphate dehydrogenase 2)
- KBTBD7 (kelch repeat and BTB domain containing 7)
- LAMP1 (lysosome associated membrane protein 1)
- LRRC59 (leucine rich repeat containing 59)
- LTBR (lymphotoxin beta receptor)
- LYAR (Ly1 antibody reactive)
- MACF1 (microtubule actin crosslinking factor 1)
- MAPK1 (mitogen-activated protein kinase 1)
- MRPL14 (mitochondrial ribosomal protein L14)
- MRPS16 (mitochondrial ribosomal protein S16)
- MTHFD1 (methylenetetrahydrofolate dehydrogenase, cyclohydrolase and formyltetrahydrofolate synthetase 1)
- MYL12A (myosin light chain 12A)
- MYT1L (myelin transcription factor 1 like)
- NAA15 (N-alpha-acetyltransferase 15, NatA auxiliary subunit)
- NANS (N-acetylneuraminate synthase)
- NCK1 (NCK adaptor protein 1)
- NCK2 (NCK adaptor protein 2)
- NCOR2 (nuclear receptor corepressor 2)
- NEDD4 (NEDD4 E3 ubiquitin protein ligase)
- NEFM (neurofilament medium chain)
- NUDC (nuclear distribution C, dynein complex regulator)
- OTUB1 (OTU deubiquitinase, ubiquitin aldehyde binding 1)
- PAFAH1B1 (platelet activating factor acetylhydrolase 1b regulatory subunit 1)
- PCBP1 (poly(rC) binding protein 1)
- PCBP3 (poly(rC) binding protein 3)
- PCMT1 (protein-L-isoaspartate (D-aspartate) O-methyltransferase)
- PDCD5 (programmed cell death 5)
- PDE4DIP (phosphodiesterase 4D interacting protein)
- PPIH (peptidylprolyl isomerase H)
- PPM1E (protein phosphatase, Mg2+/Mn2+ dependent 1E)
- PPP1R13B (protein phosphatase 1 regulatory subunit 13B)
- PPP2R1A (protein phosphatase 2 scaffold subunit Aalpha)
- PRMT1 (protein arginine methyltransferase 1)
- PRPSAP1 (phosphoribosyl pyrophosphate synthetase associated protein 1)
- PSAT1 (phosphoserine aminotransferase 1)
- PSMA1 (proteasome 20S subunit alpha 1)
- PSMA2 (proteasome 20S subunit alpha 2)
- PSMC1 (proteasome 26S subunit, ATPase 1)
- PSMD1 (proteasome 26S subunit, non-ATPase 1)
- PSMD13 (proteasome 26S subunit, non-ATPase 13)
- PSMD6 (proteasome 26S subunit, non-ATPase 6)
- RANBP1 (RAN binding protein 1)
- RCC1 (regulator of chromosome condensation 1)
- RCC2 (regulator of chromosome condensation 2)
- RPN2 (ribophorin II)
- RPS14 (ribosomal protein S14)
- RRM1 (ribonucleotide reductase catalytic subunit M1)
- RUVBL2 (RuvB like AAA ATPase 2)
- SARS1 (seryl-tRNA synthetase 1)
- SEPTIN4 (septin 4)
- SET (SET nuclear proto-oncogene)
- SF3B6 (splicing factor 3b subunit 6)
- SMARCE1 (SWI/SNF related BAF chromatin remodeling complex subunit E1)
- SMURF1 (SMAD specific E3 ubiquitin protein ligase 1)
- SNRPB2 (small nuclear ribonucleoprotein polypeptide B2)
- SNX6 (sorting nexin 6)
- SOD2 (superoxide dismutase 2)
- SORD (sorbitol dehydrogenase)
- SOS1 (SOS Ras/Rac guanine nucleotide exchange factor 1)
- SPTBN1 (spectrin beta, non-erythrocytic 1)
- SRGAP3 (SLIT-ROBO Rho GTPase activating protein 3)
- STRAP (serine/threonine kinase receptor associated protein)
- SYNE1 (spectrin repeat containing nuclear envelope protein 1)
- TBCA (tubulin folding cofactor A)
- TCF7L2 (transcription factor 7 like 2)
- TEAD3 (TEA domain transcription factor 3)
- TFAM (transcription factor A, mitochondrial)
- TIAM2 (TIAM Rac1 associated GEF 2)
- TMEM17 (transmembrane protein 17)
- TNKS (tankyrase)
- TRAF2 (TNF receptor associated factor 2)
- TRIM2 (tripartite motif containing 2)
- TRMT112 (tRNA methyltransferase activator subunit 11-2)
- TUBB2A (tubulin beta 2A class IIa)
- TYMS (thymidylate synthetase)
- UCHL1 (ubiquitin C-terminal hydrolase L1)
- WWC1 (WW and C2 domain containing 1)
- XPO1 (exportin 1)
